Set: setd2
Organism: Homo sapiens
Source: Harmonizome dataset GeneRIF Biological Term Annotations
Set type: biological term
Association: gene-biological term associations from literature-supported statements describing functions of genes
Measurement: association by literature curation
SET domain containing 2. Huntington's disease (HD), a neurodegenerative disorder characterized by loss of striatal neurons, is caused by an expansion of a polyglutamine tract in the HD protein huntingtin. This gene encodes a protein belonging to a class of huntingtin interacting proteins characterized by WW motifs. This protein is a histone methyltransferase that is specific for lysine-36 of histone H3, and methylation of this residue is associated with active chromatin. This protein also contains a novel transcriptional activation domain and has been found associated with hyperphosphorylated RNA polymerase II. [provided by RefSeq, Aug 2008] (NCBI Entrez Gene Database, 29072)

Genes (6):
BAP1, KDM6A, PBRM1, SETD2, SSRP1, TP53
